hepatoma cell
Rattus norvegicus, TISSUES (Jensen lab), knowledge channel; confidence from 1 to 5

Primary carcinoma of the liver cells. It ranges from a well-differentiated tumour difficult to distinguish from normal hepatocytes to a poorly differentiated neoplasm. The cells may be uniform or markedly pleomorphic or may form giant cells. Several classification schemes have been suggested. Hepatocellular carcinoma is very rare in the united states and western europe, but it is one of the most common cancers in eastern asia and sub-saharan africa. The cases are preponderantly male and, racially, whites have the lowest rates.

Identifier: BTO:0000608
Parent terms: is a liver cancer cell; is a adenocarcinoma cell
Aspect: BrendaTissueOBO

Genes annotated directly: confidence 4, UniProtKB-RC (9):
- Cacna1d (calcium voltage-gated channel subunit alpha1 D)
- Cox8a (cytochrome c oxidase subunit 8A)
- Gmeb2 (glucocorticoid modulatory element binding protein 2)
- Nr3c1-2
- Ogg1 (8-oxoguanine DNA glycosylase)
- Ppp2cb (protein phosphatase 2 catalytic subunit beta)
- Ptbp1 (polypyrimidine tract binding protein 1)
- Slc1a2 (solute carrier family 1 member 2)
- Slc7a5 (solute carrier family 7 member 5)
